cholinesterase activity
Caenorhabditis elegans, Gene Ontology annotations

Catalysis of the reaction: an acylcholine + H2O = choline + a carboxylic acid anion.

Identifier: GO:0004104
Parent terms: is a carboxylic ester hydrolase activity
Child terms with annotated genes: acetylcholinesterase activity (2)
Aspect: molecular function
Evidence codes: IBA biological aspect of ancestor; IEA electronic annotation

Genes annotated directly (3):
- ace-1 (Acetylcholinesterase 1): enables, IEA
- ace-3 (Carboxylic ester hydrolase): enables, IEA
- cest-25 (Carboxylesterase type B domain-containing protein): enables, IBA
